PRDM14 (PR/SET domain 14)
Homo sapiens, ChEA3 tissue library, brain

Content: genes co-expressed with the factor in samples of this tissue

Co-expressed genes (300):
DNMT3B, APELA, ECEL1P1, FGF4, DELEC1, RDH16, ZFP42, SLC5A1, EPHA1, ANKLE1, LDHAL6CP, SLC30A2, PARP15, RP11-153M7.3, TECRL, ALPK1, NXNL2, EFCAB3, GALR1, CASP14, LINC02898, RP1-76C18.1, CATSPERB, KCNA7, TMEM236,
ADH4, IQCF3, RP11-749H20.3, RP11-307A17.2, L1TD1, CTCFL, ARHGAP15, SLC22A25, UGT2A1, CFAP69, TNFRSF9, PDE6A, AMD1P4, LRRC25, HTRA4, IYD, DPYSL2, GCSAML, TCF23, AL365202.1, ETNK1, CYP2S1, OCLN, DUOX2, GTSF1,
CHP2, G6PC1, LGSN, AP002962.1, CLCN3P1, AKR1B15, WFDC11, POTEC, RP11-386I23.1, WTAP, FANCD2, SPATA6L, HCAR1, ANKRD10, SLFN12L, PTBP2, NANOG, ZNF286A, TOB1, ZC3H11D, GGT6, PRRG4, HSD17B2, IKZF3, METTL21EP,
AC109486.1, HTN1, SRSF6, CABP4, PTPN7, TMEM33, TEX35, C1orf56, TMPRSS4, GADL1, KLRK1, EPPIN, SRSF3, MCTP2, ACVR2A, RP11-568K15.1, TPH2, FOXG1, DNAJB7, TIGD1, SACK1F, SHISAL2A, RNF125, PKD1L2, CLLU1,
DYNAP, SOX11, PTGIR, AC008072.1, OLA1P3, ACSM2B, BCL11A, KIR3DX1, GLYATL1, FYB2, ACSM2A, ACKR2, RP11-490K7.4, XKR5, FBXO48, RNF223, KCNE4, RP11-203I2.2, SIGLEC10, KLRD1, CTD-2554C21.2, CCL28, CTC-281F24.3, PPP6R3, UGT1A1,
TRAPPC3L, ZNF969P, CNOT9, RP5-1000K24.2, POU5F2, GLIPR1L2, NIBAN3, NCMAP, NECTIN4, NHSL1, AEBP2, ARRDC3, XRRA1, PLIN5, KCNE1, CRACR2A, RP11-460G11.2, ASB4, ITK, AC016712.1, REXO1L1P, RP11-286N22.8, SEC14L6, GSDMA, CIROZ,
ACOXL, ARID2, TOGARAM2, MCOLN3, SCART1, PPIP5K2, CCDC122, STMN1, PHIP, MAP1B, ZNF716, NFIA, TMEM154, ERVMER34-1, AKAP13, ZNF835, RP11-453N18.1, ADGRE2, CLEC4E, CCDC38, C4BPB, DAAM1, ZC3H12D, EYS, USHBP1,
CLN5, HELB, SPN, KCNK6, RP11-455G16.1, GLYATL1P2, COLEC11, TP53BP1, AC004076.7, HTN3, THUMPD1, F2RL3, GFI1B, C1QTNF9, ATP10B, LCLAT1, ZNF292, VNN3P, FABP2, CCDC200, EIF4E, NPFFR1, TRA2A, CSNK1A1, SYNE2,
MYOM3, ZNF518B, RP11-484L7.2, RP11-673C5.1, CLEC4C, INSL6, SLIRP-OT1, NVL, CPN2, CYSLTR2, CREB5, PCDHA4, TOR1AIP2, TFAP2C, CASP2, CCDC169, RP4-635E18.9, TCAF2, IL12B, BAZ2B, OR7D2, CYSLTR1, LECT2, JARID2, RP11-157L3.11,
ZNF812P, FER1L5, OPRM1, UTS2B, H3-3B, CA5B, PINLYP, ABHD12B, WHAMMP3, AL023806.1, WFDC1, RP11-646I6.3, NPAP1, VRTN, TPTEP1, TMPRSS11B, SH2D6, MMS22L, FAM76A, CCN5, SH2D3A, HPSE, INSR, GSG1, PABPC1P11,
LILRA2, RP11-526A4.1, TAS2R4, CA5A, KCNJ5, THRAP3, C6orf132, ZNF665, MTPAP, HERC2P8, ANKS4B, TCF4, IL21R, ANAPC15, NDE1P2, RP11-177B4.1, HERC2P5, LRRC74B, SLC34A2, CD180, CTH, ATP8B3, MRLN, CRX, SCGB3A2,
GIPR, BMS1P2, CFAP107, TASL, ANKRD44, ASCC1, CTD-2311M21.2, EYA3, MYLK3, TRIM4, ADAM3A, ZNF785, SERPINA10, KLHL28, HNRNPH1, CATSPERG, SYNE3, SNRPGP10, EIF4EP1, AC131263.1, POU2F3, RP11-619A10.1, ZNF670-ZNF695, RASEF, FAM117B
